GO term: fatty acid oxidation
Species: Danio rerio
Database: Gene Ontology annotations
Description: The removal of one or more electrons from a fatty acid, with or without the concomitant removal of a proton or protons, by reaction with an electron-accepting substance, by addition of oxygen or by removal of hydrogen.
Identifier: GO:0019395
Parent terms: is a fatty acid metabolic process; is a lipid oxidation
Child terms with annotated genes: fatty acid alpha-oxidation (2); fatty acid beta-oxidation (18)
Aspect: biological process
Evidence codes: IBA biological aspect of ancestor

Genes annotated directly (1):
- c1qtnf9 (C1q and TNF related 9): involved in, IBA

Further genes annotated to more specific terms (20):
abcd1, abcd4, acadm, acat1, acox3, acoxl, auh, cpt1aa, cpt1ab, cpt1b, cpt2, decr1, echdc1, echs1, eci1, ehhadh, hacl2, phyh, si:ch211-256m1.8, si:dkey-238o13.4
